g1AL
Caenorhabditis elegans, Alliance of Genome Resources curated wild-type expression

Pharyngeal gland cell 1AL.

Identifier: WBbt:0004532
Parent terms: is a g1

Genes expressed here (23):
- inx-9 (Innexin): (Nematoda Life Stage, in situ reporter) PMID:19621339
- B0280.7 (uncharacterized protein): (Nematoda Life Stage, in situ reporter) PMID:22759833
- wrt-3 (Warthog protein 3): (Nematoda Life Stage, in situ reporter) PMID:22759833
- phat-3 (ShKT domain-containing protein): (Nematoda Life Stage, in situ reporter) PMID:22759833
- F15D4.5 (CCHC-type domain-containing protein): (Nematoda Life Stage, in situ reporter) PMID:22759833
- T05B4.13 (ShKT domain-containing protein): (Nematoda Life Stage, in situ reporter) PMID:22759833
- inx-11 (Innexin;Innexin-11): (Nematoda Life Stage, in situ reporter) PMID:19621339
- phat-1 (ShKT domain-containing protein): (Nematoda Life Stage, in situ reporter) PMID:22759833
- phat-5 (ShKT domain-containing protein): (Nematoda Life Stage, in situ reporter) PMID:22759833; (Nematoda Life Stage, in situ reporter) PMID:18927627
- inx-7 (Innexin;Innexin-7): (Nematoda Life Stage, in situ reporter) PMID:19621339
- phat-2 (ShKT domain-containing protein): (Nematoda Life Stage, in situ reporter) PMID:22759833
- phat-4 (ShKT domain-containing protein): (Nematoda Life Stage, in situ reporter) PMID:22759833
- lys-8 (LYSozyme): (Nematoda Life Stage, in situ reporter) PMID:11997343
- unc-7 (Innexin;Innexin unc-7): (Nematoda Life Stage, in situ reporter) PMID:19621339
- Y76B12C.3 (Selenoprotein F;Selenoprotein F/M domain-containing protein): (Nematoda Life Stage, in situ reporter) PMID:22759833
- rig-5 (Ig-like domain-containing protein): (Nematoda Life Stage, in situ reporter) PMID:19341471
- inx-18 (Innexin): (Nematoda Life Stage, in situ reporter) PMID:19621339
- phat-6 (PHAryngeal gland Toxin-related): (Nematoda Life Stage, in situ reporter) PMID:22759833
- scl-3 (SCP domain-containing protein): (Nematoda Life Stage, in situ reporter) PMID:22759833
- sptf-3 (Specificity protein transcription factor 3): (Nematoda Life Stage, in situ reporter) PMID:23851392
- nlr-1 (Neurexin like receptor 1): (Nematoda Life Stage, in situ reporter) PMID:21055481
- nas-12 (Zinc metalloproteinase nas-12): (Nematoda Life Stage, in situ reporter) PMID:22759833
- srlf-30 (SXP/RAL-2 family protein Ani s 5-like cation-binding domain-containing protein): (Nematoda Life Stage, in situ reporter) PMID:22759833
